Phenotype: surface antigen negative
Species: Caenorhabditis elegans
Database: WormBase phenotype annotations
Description: Cuticles or cuticular extracts do not bind antibodies that are observed to bind the surfaces or cuticular extracts of Bristol N2 animals of the same developmental stage.
Identifier: WBPhenotype:0001689
Parent terms: is a surface antigenicity variant

Genes whose perturbation gives this phenotype (8):
- bus-12 (uncharacterized protein): (allele) WBPaper00029153
- bus-17 (Hexosyltransferase): (allele) WBPaper00029153
- bus-4 (N-acetylgalactosaminide beta-1,3-galactosyltransferase): (allele) WBPaper00029153
- pha-4 (Defective pharyngeal development protein 4): (allele) WB:WBVar00241132
- srf-1: (allele) WBPaper00001002
- srf-10: (allele) WBPaper00001480
- srf-2 (Glycosyltransferase family 92 protein F59C6.8): (allele) WBPaper00001480; (allele) WBPaper00029153
- srf-3 (UDP-galactose/UDP-N-acetylglucosamine transporter srf-3): (allele) WBPaper00001480; (allele) WBPaper00029153
